# Hyperparathyroidism-jaw tumor syndrome ORPHA:99880

Organism: Homo sapiens
Source: Enrichr library Orphanet Augmented 2021
Set type: genes associated with a disease
Resource: http://www.orphadata.org/

Genes (101):
ZFR TMF1 BLZF1 UCHL5 SCYL2 CWC22 ZNF654 FANCM BLTP3B CSNK1G3 ODR4 KRR1 AP3B1 CEP350 NPAT SCFD1 TSNAX WRN AP4E1 GPATCH2 PIBF1 MIER1 NAA15 PAPOLA CEP135
NAA35 NEDD1 SBNO1 STYX ZZZ3 ZNF280C THOC2 WDR36 DCUN1D1 AEBP2 YTHDF3 EEA1 TRNT1 RNF2 VIRMA ASCC3 SMARCA5 ERCC6L2 CHM SCAF11 YME1L1 RPAP3 DHX29 STX17 LARP4
CDC73 G2E3 SRFBP1 PRPF40A LYSMD3 ZNF644 RO60 CPSF2 TGS1 PPP1R12A CTDSPL2 DHX36 SHOC2 METTL14 BDP1 AQR TOPORS CUL5 RAB3GAP2 ZMYM5 CEP83 TRIP11 TAF1B SMC5 WASHC4
OSBPL8 MYNN RBBP5 LIN54 ARL13B ZNF148 ROCK1 OTUD6B ZBTB11 TRPM7 STAG1 PPIL4 UBR1 SDE2 PDS5B GTF2A1 UBA6 CDC5L TAF2 AHCTF1 SUZ12 PDCD10 USP37 SPRTN WAPL
POLK
